Organism: Gallus gallus
Source: Gene Ontology annotations
Aspect: biological process
Evidence codes: IEA electronic annotation

Genes annotated directly (1):
- RUNX3 (runt related transcription factor 3): involved in, IEA

Further genes annotated to more specific terms (8):
ANXA1, ASCL2, JAK3, LOXL3, RC3H1, RC3H2, TBX21, ZC3H12A

GO term: negative regulation of CD4-positive, alpha-beta T cell differentiation
Any process that stops, prevents, or reduces the frequency, rate, or extent of CD4-positive, alpha-beta T cell differentiation.
Identifier: GO:0043371
Synonyms: down regulation of CD4-positive, alpha beta T cell differentiation; down-regulation of CD4-positive, alpha beta T cell differentiation; downregulation of CD4-positive, alpha beta T cell differentiation; negative regulation of CD4-positive T-cell differentiation; negative regulation of CD4-positive T-lymphocyte differentiation; negative regulation of CD4-positive, alpha beta T lymphocyte differentiation
Parent terms: is a regulation of CD4-positive, alpha-beta T cell differentiation; is a negative regulation of alpha-beta T cell differentiation; is a negative regulation of CD4-positive, alpha-beta T cell activation
Regulates: negatively regulates CD4-positive, alpha-beta T cell differentiation
Child terms with annotated genes: negative regulation of T-helper cell differentiation (8)
